Transcription factor: Ncoa2 (nuclear receptor coactivator 2)
Species: Mus musculus
Database: DoRothEA
Confidence scale: A (highest, curated) to E (lowest, predicted from motifs or co-expression)

Confidence C, positive mode of regulation (18):
- Ptk2 (PTK2 protein tyrosine kinase 2)
- Hipk1 (homeodomain interacting protein kinase 1)
- Med13l (mediator complex subunit 13-like)
- Oxr1 (oxidation resistance 1)
- Trim33 (tripartite motif-containing 33)
- Srpk2 (serine/arginine-rich protein specific kinase 2)
- Vps13b (vacuolar protein sorting 13B)
- Arfgef2 (ARF guanine nucleotide exchange factor 2)
- Utrn (utrophin)
- Gse1 (genetic suppressor element 1, coiled-coil protein)
- Bptf (bromodomain PHD finger transcription factor)
- Msi2 (musashi RNA-binding protein 2)
- Rabgap1l (RAB GTPase activating protein 1-like)
- Chd6 (chromodomain helicase DNA binding protein 6)
- Daam1 (dishevelled associated activator of morphogenesis 1)
- Etl4 (enhancer trap locus 4)
- Ncoa3 (nuclear receptor coactivator 3)
- Ank3 (ankyrin 3, epithelial)
